# 3'-5'-exoribonuclease activity

Organism: Homo sapiens
Source: Harmonizome dataset GO Molecular Function Annotations 2015
Set type: molecular function

Catalysis of the sequential cleavage of mononucleotides from a free 3' terminus of an RNA molecule. (Gene Ontology, GO_0000175)

Genes (27):
- EXOSC5 (exosome component 5)
- ISG20 (interferon stimulated exonuclease gene 20)
- EXOSC2 (exosome component 2)
- DIS3L (DIS3 like exosome 3'-5' exoribonuclease)
- EXOSC3 (exosome component 3)
- ERI3 (ERI1 exoribonuclease family member 3)
- CNOT8 (CCR4-NOT transcription complex subunit 8)
- REXO2 (RNA exonuclease 2)
- ERI2 (ERI1 exoribonuclease family member 2)
- ERI1 (exoribonuclease 1)
- EXOSC7 (exosome component 7)
- CNOT2 (CCR4-NOT transcription complex subunit 2)
- EXOSC9 (exosome component 9)
- EXOSC4 (exosome component 4)
- PAN2 (poly(A) specific ribonuclease subunit PAN2)
- PNPT1 (polyribonucleotide nucleotidyltransferase 1)
- PAN3 (poly(A) specific ribonuclease subunit PAN3)
- PARN (poly(A)-specific ribonuclease)
- CNOT7 (CCR4-NOT transcription complex subunit 7)
- CNOT1 (CCR4-NOT transcription complex subunit 1)
- NOCT (nocturnin)
- DIS3L2 (DIS3 like 3'-5' exoribonuclease 2)
- DIS3 (DIS3 exosome endoribonuclease and 3'-5' exoribonuclease)
- USB1 (U6 snRNA biogenesis phosphodiesterase 1)
- CNOT6L (CCR4-NOT transcription complex subunit 6 like)
- PDE12 (phosphodiesterase 12)
- CNOT6 (CCR4-NOT transcription complex subunit 6)

Link: http://amigo.geneontology.org/amigo/term/GO:0000175
